# Corneal edema

Organism: Homo sapiens
Source: Enrichr library Jensen DISEASES
Set type: genes associated with a disease
Resource: http://diseases.jensenlab.org/

Genes (14):
AQP1, CIAO3, COL8A2, CTXN1, DHX9, FBXO7, LOXHD1, OPTN, RNGTT, SCP2D1, SLC16A14, SLC4A11, TGFBI, UST
